Compound: droperidol
Species: Homo sapiens
Database: DSigDB
Evidence: approved drug, ChEMBL activity

Targets (1):
- CYP2D6 (cytochrome P450 family 2 subfamily D member 6 (gene/pseudogene)): Potency 3162.3 nM; AC50 3162.28 nM
